# anatomical

Organism: Homo sapiens
Source: Harmonizome dataset GeneRIF Biological Term Annotations
Set type: biological term
Association: gene-biological term associations from literature-supported statements describing functions of genes
Measurement: association by literature curation

Genes (43):
- CD68 (CD68 molecule)
- PRRT2 (proline rich transmembrane protein 2)
- INHA (inhibin subunit alpha)
- KISS1 (KiSS-1 metastasis suppressor)
- MPO (myeloperoxidase)
- THAP1 (THAP domain containing 1)
- IGF1 (insulin like growth factor 1)
- CD14 (CD14 molecule)
- HTT (huntingtin)
- CXCL8 (C-X-C motif chemokine ligand 8)
- LRRTM1 (leucine rich repeat transmembrane neuronal 1)
- BCL11A (BCL11 transcription factor A)
- XCR1 (X-C motif chemokine receptor 1)
- UGT1A (UDP glucuronosyltransferase family 1 member A complex locus)
- MAPT (microtubule associated protein tau)
- IL6 (interleukin 6)
- SNCA (synuclein alpha)
- SOD1 (superoxide dismutase 1)
- IL1B (interleukin 1 beta)
- CASK (calcium/calmodulin dependent serine protein kinase)
- CACNA1C (calcium voltage-gated channel subunit alpha1 C)
- PAX6 (paired box 6)
- SCN5A (sodium voltage-gated channel alpha subunit 5)
- ACE (angiotensin I converting enzyme)
- IGFBP2 (insulin like growth factor binding protein 2)
- LGI1 (leucine rich glioma inactivated 1)
- ALX4 (ALX homeobox 4)
- PTGS2 (prostaglandin-endoperoxide synthase 2)
- TACR1 (tachykinin receptor 1)
- GRN (granulin precursor)
- COL24A1 (collagen type XXIV alpha 1 chain)
- EMP2 (epithelial membrane protein 2)
- POMC (proopiomelanocortin)
- HRH3 (histamine receptor H3)
- IGF2BP2 (insulin like growth factor 2 mRNA binding protein 2)
- ANGPTL4 (angiopoietin like 4)
- HSD3B2 (hydroxy-delta-5-steroid dehydrogenase, 3 beta- and steroid delta-isomerase 2)
- TOR1A (torsin family 1 member A)
- NF1 (neurofibromin 1)
- GRM5 (glutamate metabotropic receptor 5)
- GNAS (GNAS complex locus)
- DISC1 (DISC1 scaffold protein)
- ADAM10 (ADAM metallopeptidase domain 10)
